synaptic vesicle clustering
Homo sapiens, SynGO

GO term: GO:0097091

Annotated genes (8):
- PCLO (piccolo presynaptic cytomatrix protein): PMID 20332206 (cultneuron, em, knockout)
- CTNNB1 (catenin beta 1): PMID 14622577 (intacttissue, em, knockout)
- SYN2 (synapsin II): PMID 18945891 (cultneuron, wffluo, generic, knockout, overexpression)
- CTBP1 (C-terminal binding protein 1): PMID 32075774 (intacttissue, cultneuron, em, wffluo, knockout)
- ABI1;ABI2;ABI3: PMID 23028145 (intacttissue, confocal, knockout)
- SYN3 (synapsin III): PMID 12040043 (cultneuron, confocal, patchclamp, optical, knockout)
- BSN (bassoon presynaptic cytomatrix protein): PMID 20332206 (cultneuron, em, knockout)
- DOCK1 (dedicator of cytokinesis 1): PMID 22451697 (intacttissue, confocal, knockout, overexpression)
